Set: abnormal uterus physiology
Species: Mus musculus (genes given as human orthologs)
Database: Harmonizome dataset MPO Gene-Phenotype Associations
Description: any functional anomaly of the female muscular organ of gestation in which the developing embryo or fetus is nourished until birth (Mammalian Phenotype Ontology, MP_0009671)
Link: http://www.informatics.jax.org/searches/Phat.cgi?id=MP:0009671
Set type: phenotype
Association: gene-phenotype associations from phenotyping studies of knockout mice
Measurement: association by various assays depending on phenotype

Genes (21):
NR1H2, ANTXR2, ACSL4, TP63, TYROBP, PGR, EPHA1, ESR1, IFNG, TLR3, NR4A1, FGG, ITGB3, FGA, FSHR, IFNGR1, ABCA1, PRDM1, CALCRL, ADM, CAV1
